COQ4
Homo sapiens, Harmonizome dataset Pathway Commons Protein-Protein Interactions

coenzyme Q4. This gene encodes a component of the coenzyme Q biosynthesis pathway. Coenzyme Q, an essential component of the electron transport chain, shuttles electrons between complexes I or II to complex III of the mitochondrial transport chain. This protein appears to play a structural role in stabilizing a complex that contains most of the coenzyme Q biosynthesis enzymes. Mutations in this gene are associated with mitochondrial disorders linked to coenzyme Q deficiency. Alternative splicing results in multiple transcript variants. [provided by RefSeq, Apr 2015] (NCBI Entrez Gene Database, 51117)

Link: http://www.ncbi.nlm.nih.gov/gene/51117
Set type: interacting protein
Association: protein-protein associations from low-throughput or high-throughput protein-protein interaction data
Measurement: association by data aggregation

Genes (2):
UBC, HNF4A
